liver carcinoma
Danio rerio, Alliance of Genome Resources disease annotations

A liver cancer that has material basis in epithelial cells.

Identifier: DOID:686
Parent terms: is a carcinoma; is a liver cancer
Child terms with annotated genes: hepatocellular carcinoma (594)
Further genes annotated only to more specific terms: 589
Evidence codes: IEA electronic annotation

Associated genes (8):
- atp7b (ATPase copper transporting beta): implicated via orthology, IEA based on Atp7b (Rno)
- hmbsb (hydroxymethylbilane synthase, b): marker via orthology, IEA based on Hmbs (Rno)
- hrasa (HRas proto-oncogene, GTPase a): implicated via orthology, IEA based on Hras (Rno)
- hrasb (HRas proto-oncogene, GTPase b): implicated via orthology, IEA based on Hras (Rno)
- il10 (interleukin 10): implicated via orthology, IEA based on IL10 (Hsa)
- nras (NRAS proto-oncogene, GTPase): marker via orthology, IEA based on NRAS (Hsa)
- pdcd10a (programmed cell death 10a): marker via orthology, IEA based on PDCD10 (Hsa)
- pdcd10b (programmed cell death 10b): marker via orthology, IEA based on PDCD10 (Hsa)
